GO term: sinoatrial node cell development
Species: Rattus norvegicus
Database: Gene Ontology annotations
Description: The process whose specific outcome is the progression of a sinoatrial (SA) node cell over time, from its formation to the mature state. SA node cells are pacemaker cells that are found in the sinoatrial node.
Identifier: GO:0060931
Synonyms: SA node cell development; SAN cell development
Parent terms: is a cardiac pacemaker cell development; part of sinoatrial node cell differentiation
Aspect: biological process
Evidence codes: IEA electronic annotation; ISO sequence orthology

Genes annotated directly (6):
- Popdc1 (popeye domain cAMP effector 1): acts upstream of or within, ISO
- Tbx3 (T-box transcription factor 3): acts upstream of or within, ISO | involved in, IEA; ISO
- Shox2 (SHOX homeobox 2): involved in, ISO
- Tbx18 (T-box transcription factor 18): involved in, IEA; ISO
- Popdc2 (popeye domain cAMP effector 2): acts upstream of or within, ISO
- Isl1 (ISL LIM homeobox 1): involved in, IEA; ISO
